Gene set: PMC2720036__F1
Species: Homo sapiens
Database: Harmonizome dataset PFOCR Pathway Figure Associations 2023
Description: Selective Raf Inhibition in Cancer Therapy (Pathway Figure Optical Character Recognition, )
Study: PMC2720036
Link: https://pfocr.wikipathways.org/figures/PMC2720036__F1.html
Set type: pathway

Genes (9):
BAD, BAG1, SRC, BRAF, ELK1, BCL2, PPA2, CCND1, GRB2
